Organism: Homo sapiens
Source: Enrichr library Azimuth 2023
Set type: marker genes of a cell type
Resource: https://azimuth.hubmapconsortium.org/

Genes (9):
- CACNA2D3 (calcium voltage-gated channel auxiliary subunit alpha2delta 3)
- CASR (calcium sensing receptor)
- CCDC148 (coiled-coil domain containing 148)
- ESRRB (estrogen related receptor beta)
- HS6ST2 (heparan sulfate 6-O-sulfotransferase 2)
- LINC01606 (long independently transcribed non-coding RNA 1606)
- RP1 (RP1 axonemal microtubule associated)
- SLC12A1 (solute carrier family 12 member 1)
- UMOD (uromodulin)

Gene list: Kidney-L2-Cortical Thick Ascending Limb
